microRNA set: PAQR9
Species: Homo sapiens
Database: miEAA, NPInter mature

microRNAs (55):
hsa-miR-1205, hsa-miR-124-3p, hsa-miR-130a-3p, hsa-miR-138-2-3p, hsa-miR-146a-3p, hsa-miR-181a-3p, hsa-miR-181b-5p, hsa-miR-181c-3p, hsa-miR-181d-5p, hsa-miR-203a-3p, hsa-miR-2052, hsa-miR-2113, hsa-miR-23a-3p, hsa-miR-23b-3p, hsa-miR-23c, hsa-miR-302c-3p, hsa-miR-3133, hsa-miR-3143, hsa-miR-3148, hsa-miR-3156-5p, hsa-miR-4251, hsa-miR-4255, hsa-miR-4262, hsa-miR-4292, hsa-miR-4321,
hsa-miR-450b-3p, hsa-miR-452-3p, hsa-miR-489-3p, hsa-miR-494-3p, hsa-miR-518d-3p, hsa-miR-518e-3p, hsa-miR-518f-3p, hsa-miR-519a-3p, hsa-miR-519b-3p, hsa-miR-519c-3p, hsa-miR-520c-3p, hsa-miR-522-3p, hsa-miR-523-3p, hsa-miR-526a-5p, hsa-miR-543, hsa-miR-548d-3p, hsa-miR-548x-3p, hsa-miR-550a-5p, hsa-miR-556-3p, hsa-miR-570-3p, hsa-miR-581, hsa-miR-586, hsa-miR-592, hsa-miR-599, hsa-miR-649,
hsa-miR-653-5p, hsa-miR-657, hsa-miR-802, hsa-miR-875-3p, hsa-miR-889-3p
